# Hematologic Neoplasms

Organism: Homo sapiens
Source: Enrichr library DisGeNET
Set type: genes associated with a disease
Resource: https://www.disgenet.org

Genes (556):
PRKAR1A, NRIP1, APC, TBC1D9, NOTCH1, TUBB4B, TNFSF10, RPL15, HLA-A, BCL2L12, FANCM, DNER, PRELP, CALR, JAK2, KIF11, ATRX, FANCA, IAPP, MDM4, CXCL10, ALPI, BCL11B, LMNA, IL27,
CD38, GCLC, RAP1A, PLK4, BRIP1, SRSF2, CDK9, LEPR, MSH6, SAI1, CXADRP1, PTPN4, TRIM33, RPS24, BCL10, FOXO4, PRKN, CIB1, RPS15, SIRPA, IL23A, MIR22, URI1, EIF4E, RPS19,
MEF2D, NR1I3, PNP, IL22, L3MBTL1, SOAT1, BCL3, STN1, DLEU2, PSMB6, ENG, ABCG2, PLAAT4, RGPD2, MCL1, NR4A1, EGR1, MUC1, CCNA1, HLA-DRB1, RPL11, ITK, FOXO3, WRAP53, PLEKHA5,
CSF3R, TCL1A, HDAC4, SLX4, GATA2, FANCE, DNMT3A, MTX1, RPL27, MIR18A, ROR2, RPE65, HMSD, MDM2, TYMS, ETS1, CTRL, HSP90AA1, BUB1B, CD44, IL23R, CYP2J2, MTTP, RBM15, KLRC4-KLRK1,
ALK, ARHGAP24, CDK4, UBE2T, CSF1R, RBM45, BCL2L13, LEF1, SMN1, NSD3, XPO1, ANKRD26, IL6, MPL, PMS2, TCL1B, IL10, STAT5A, RIGI, TRIM13, SNAI1, RPL36, IL17C, ABCB1, SRC,
HLA-B, PIM1, MIR129-2, DCK, ID4, RPL23, NCAM1, KIR3DL2, MIR155, PIP4K2A, FANCB, KLF4, SBDS, MLC1, TSR2, CLOCK, ERCC4, CIP2A, APAF1, PARN, RPS29, CD74, ARR3, NME1, GZMB,
KMT2C, PAX5, TP63, DNAH8, MIR223, FMR1, UGCG, MFHAS1, CCR7, PECAM1, IL21, PTK2B, MIR193B, ZNF268, KDR, BRCA2, CDKN1A, PRKG1, PIK3CB, RABGEF1, MAGEA1, SPANXB1, NPM1, IL21R, STMN1,
CD52, NUP214, AHR, CRP, IL1B, MSLN, CXCR3, TFG, ITPA, TPM4, REN, IGH, TLR9, PCM1, TOP2A, HPSE, PDGFRA, TNFRSF8, MALAT1, GNA12, MIR17HG, BRD2, MNX1, TERF2IP, NQO1,
CDK6, FANCF, CD40, LDLRAP1, NRAS, CKAP4, RAD51C, PTGS2, WT1, CEL, SH2B3, PROX1, TP73, SCGB2A2, SYK, FGFR3, KRT20, RFC1, U2AF1, BCL2A1, SPANXA1, FHIT, PBK, NBN, ACD,
ATM, FGF7, COPD, ELANE, LIN28A, PRF1, MIR34C, BMI1, FANCC, RPS7, BTK, IL2, CDH1, ZMYM2, FAS, TLE1, TLX1, APP, GEM, CXCR4, DKC1, IL18, OPN1SW, FANCD2, IDH1,
PIK3CG, KNG1, AAA1, SH2D1A, XRCC2, SIRT6, NT5E, NOP10, S100A4, MLH1, DLC1, MAZ, SLAMF1, SPACA3, FANCL, MS4A1, HFE, MTOR, CSF3, AKT1, CXADR, YY1, XRCC1, RPS28, MAGT1,
STAT3, ABL1, MRC1, TERC, AGFG2, P2RX5, FLT3LG, IFNA1, CD200, LGALS3, TOP1, SETBP1, IRF4, MYC, EIF2AK2, IL7, CD83, KLRK1, CTSG, YAP1, PTHLH, RN7SL263P, RPL26, KL, PACRG,
MAP2K7, CHKA, RET, JAK1, NF1, PRAME, ATN1, CD47, CLLU1, CSF2, ERBB2, KRT19, BLM, KIT, ABCC1, IGF1R, DLX2, TINF2, QRSL1, KMT2A, TRIP13, MSH2, BRCA1, CDKN1B, CNTNAP1,
SPANXA2, CD276, CDC20, LIG4, FANCI, IL3, RUNX1, NR4A3, TPMT, YWHAE, MIR181A2, PBX1, TUG1, MMP2, CCND2, KIR3DL1, JAGN1, CCND1, ABCA4, PLK2, RPS10, MYD88, WLS, HSPA5, CEBPA,
ADAMTS2, PIK3CD, TNFSF13B, HMGB1, COMMD3-BMI1, EML4, DDX41, LRP1, CD34, DCC, JAK3, UQCRFS1, COG1, MAPK8IP2, PHF6, TNFSF13, TGFBR1, IFNG, CD70, PDZK1IP1, EP300, MAD2L1, HAX1, PTEN, MALT1,
IFNA13, PMAIP1, FGF2, EGFR, CD22, ICAM1, SEMG1, BCR, STAT5B, POLA1, PIK3CA, HCK, MAD2L2, SIPA1, CDKN3, RHOXF2, DGUOK, GCSAM, RPS26, B2M, PRKAA2, GATA1, NCOR1, EZH2, IL7R,
TET2, BMAL1, TRBV20OR9-2, RTEL1, IL17D, HLA-G, CDKN2A, PRDM16, DLL1, CYLD, SPANXC, RPL5, CTLA4, NUP98, CDK2, SPG7, NHP2, PTPN22, GDE1, FLT1, TGFB1, PLK3, PIM2, CASZ1, HSPA4,
ROBO3, ZFP36L2, DPP4, MLLT11, SPA17, ERG, PCDH10, PRSS27, GPNMB, LINC01194, ALKBH1, PALB2, SFTPA1, KMT2B, PLK1, PAFAH1B1, NMS, IL37, RPS27A, LIN28B, UVRAG, IFNB1, SIGLEC8, FASLG, CTC1,
MIR29A, RUNX1T1, BCL2, MIR125A, BGLAP, HRX, RPL31, SAMD9L, LEP, PTPN11, IL17A, RHOF, BRAF, ABO, FIP1L1, FLT3, ROR1, NME1-NME2, FGFR1, LPP, NME2, NR3C1, PON1, FOLR2, ABCB6,
VEGFA, TNFRSF10B, NCR3LG1, ETV6, KRAS, PRPF31, GBA1, PTPRC, RPS17, TP53, PRKAB1, G6PD, PPP1R3A, SPHK2, CDK1, RMRP, GNLY, NEUROD1, MICA, STOML2, ANP32B, TERT, MIR34A, SIRT1, LXN,
AAAS, ZMYND11, PROM1, TNF, CREBBP, MSC, E2F4, MYDGF, CYP2B6, SPP1, NFKB1, XBP1, RPS27, ARHGAP26, PRKAA1, UBE2C, ROCK1, PTPA, NAF1, PDGFRB, FANCG, SCN10A, IDH2, MECOM, MIR155HG,
SMN2, RB1, DOCK8, TXNDC15, CASR, CDKN2B, MEIS1, PDLIM7, SF3B1, RNA28SN5, ASXL1, SMAD2, PAX4, F3, KMT2D, RPL35A, DDX43, CD274, MTHFR, HLA-C, MARCKSL1, CBL, PAX2, TNFRSF10A, SGO1,
HDAC9, CD19, XIAP, HNRNPK, CCDC54, IGKV3-20
